Organism: Xenopus laevis
Source: Alliance of Genome Resources disease annotations
Evidence codes: IEA electronic annotation

Associated genes (2):
- tnc.L (tenascin C L homeolog): marker via orthology, IEA based on TNC (Hsa)
- tnc.S (tenascin C S homeolog): marker via orthology, IEA based on TNC (Hsa)

Disease: pleural empyema
A soft tissue infectious disease that involves accumulation of pus in the pleural cavity as a result of infection within the lung (pneumonia) or a lung abscess spreading into the space. The symptoms include cough, fever, chest pain, sweating and shortness of breath.
Identifier: DOID:3798
Synonyms: abscess of pleural cavity; abscess of thorax; chest empyema; empyema of pleura; empyema of pleura without fistula; empyema with fistula
Parent terms: is a pleural disease; is a Empyema; is a Respiratory Tract Infections
